Organism: Schizosaccharomyces pombe
Source: PomBase single-locus phenotype annotations

Genes whose perturbation gives this phenotype (8):
- bgs4 (cell wall and secondary septum 1,6 branched 1,3-beta-glucan synthase catalytic subunit Bgs4): pbr1-8 (amino_acid_mutation, Not assayed or wild type, microscopy) PMID:34959732
- arp2 (ARP2/3 actin-organizing complex actin-related protein subunit Arp2): arp2-E316K (amino_acid_mutation, Knockdown, cell growth assay) PMID:10588653
- hos2 (class 1 histone deacetylase Hos2): hos2delta (deletion, microscopy) PMID:22559741
- for3 (formin For3): for3delta (deletion, cell growth assay) PMID:11696322
- pik1 (1-phosphatidylinositol 4-kinase Pik1): pik1-11 (amino_acid_mutation, Not assayed or wild type, microscopy) PMID:37815455
- rlc1 (myosin II regulatory light chain Rlc1): rlc1-N1delta (partial_amino_acid_deletion, Not assayed or wild type, microscopy) PMID:15504913
- kin1 (MARK/PAR-1 kinase Kin1): kin1::LEU2 (disruption, Not assayed or wild type, microscopy) PMID:2236039
- rgf1 (RhoGEF family guanine nucleotide exchange factor Rgf1): rgf1delta (deletion, cell growth assay) PMID:16291723

Further genes annotated to more specific terms (36):
- cdc7 (serine/threonine protein kinase SIN pathway Cdc7)
- sid1 (PAK-like GC kinase Sid1)
- fic1 (contractile ring-membrane anchor Fic1)
- cdc15 (F-BAR domain protein Cdc15)
- arp3 (ARP2/3 actin-organizing complex actin-related protein subunit Arp3)
- cdc11 (SIN component scaffold protein cdc11)
- pxl1 (paxillin-like protein Pxl1)
- pom1 (DYRK family cell polarity protein kinase Pom1)
- cdc14 (SIN component Cdc14)
- lsk1 (P-TEFb-associated cyclin-dependent protein kinase Lsk1)
- sid4 (SIN component scaffold protein Sid4)
- dhc1 (dynein heavy chain, minus-end directed microtubule motor Dhc1)
- sid2 (serine/threonine protein kinase (NDR family) Sid2)
- mid1 (anillin-related medial ring protein Mid1)
- wsp1 (actin assembly factor)
- mob1 (Sid2-Mob1 kinase complex regulatory subunit Mob1)
- tea4 (tip elongation aberrant protein Tea4)
- cdc16 (two-component GAP Cdc16)
- myo1 (myosin I myo1)
- spg1 (GTPase Spg1)
- rng2 (IQ motif containing GTPase activating protein)
- mto1 (gamma tubulin complex linker Mto1)
- dlc1 (dynein light chain Dlc1)
- trs120 (TRAPP complex subunit Trs120)
- clp1 (Cdc14 family protein phosphatase Clp1)
- bgs1 (primary septum and spore wall linear 1,3-beta-glucan synthase catalytic subunit Bgs1)
- sty1 (mitogen-activated protein kinase Sty1)
- sbg1 (actinomyosin ring linker protein Sbg1)
- sec8 (exocyst complex subunit Exo4)
- nda3 (beta-1 tubulin)
- blt1 (ubiquitin domain-like protein Blt1)
- myp2 (Myo3-like myosin II heavy chain myp2)
- rng3 (UCS-domain protein Rng3)
- pkd2 (plasma membrane TRP-like calcium ion channel Pkd2)
- imp2 (F-BAR domain protein Imp2)
- acp2 (F-actin-capping protein beta subunit acp2)

Phenotype: normal cytokinesis
A cellular process phenotype observed in the vegetative growth phase of the life cycle in which cytokinesis is normal (i.e. indistinguishable from wild type). Cytokinesis is part of the cell cycle and results in the division of the cytoplasm of a cell and its separation into two daughter cells.
Identifier: FYPO:0001367
Synonyms: normal cell cycle cytokinesis; normal cytokinesis during vegetative growth; normal mitotic cytokinesis
Parent terms: is a normal cellular process during vegetative growth
Child terms with annotated genes: normal actomyosin contractile ring assembly (37); normal cleavage furrow ingression (1)
